Disease: vertebral, cardiac, tracheoesophageal, renal, and limb defects
Species: Homo sapiens
Database: GenCC gene-disease validity submissions
Identifier: MONDO:0030987

Genes (1):
- WBP11 (WW domain binding protein 11): strong (autosomal dominant, Labcorp Genetics (formerly Invitae)) PMID:33276377; strong (autosomal dominant, PanelApp Australia) PMID:33276377
